Organism: Homo sapiens
Source: ChEA3 tissue library, retina
Content: genes co-expressed with the factor in samples of this tissue

Co-expressed genes (300):
ARHGEF9, ZNF875, ZNF540, ZNF432, DRC3, ZNF772, ZNF181, ZNF880, ZNF791, AFF2, PDE4DIP, GABRB3, TMEM220, PAIP2B, MTUS1, PLA2G4C, ZFP14, GPRASP1, C22orf39, TTC3P1, CDH12, EZH1, PTPRT, AC025335.1, MAPDA,
WDR17, CLCN4, ELMOD1, ITSN1, CACNB2, C18orf32, GRIA3, SEPTIN4, TUB, BBS4, PLEKHM3, DOK6, ABCG1, LRRC4C, ZNF780B, KCNB1, CNTNAP2, SYT9, ZSCAN18, ENDOV, PNMA8A, PPIP5K1, SHROOM2, VSTM2A, YPEL2,
CTD-2245F17.3, SYP, ZNF418, HYDIN, PPP2R2B, NDRG2, MAP2, PPM1E, ZNF136, RPGRIP1, PCBP3, PIGH, RAX2, RNF170, NCOA1, PCARE, UNC13B, MEGF11, RORA, ZC3H6, ZNF229, ZNF549, DNAJC18, SGIP1, NR2E3,
ZNF615, SMIM10L2A, ABCA4, GRAMD1B, NRL, TMX4, MAP7, HERC3, FAM161B, DYRK1A, MTMR7, CCDC146, ESRRG, NGRN, ZNF385B, RHPN2, SCAPER, PROM1, DIRAS2, CNKSR2, CACNA1F, SLC8A3, LRRC49, MAP3K13, ANGEL1,
SCAMP5, ZNF415, DNM3, HLF, LONRF2, SPATA6, PCMTD2, FRMPD2, NECAP1, PEX11A, NDUFA5, ZNF835, ZNF536, TULP1, GNB5, ZNF577, BBS5, TNRC6C, SYNJ1, LAMP5, GAD2, SYNGR1, ZNF568, SERF1A, GET1,
ATP8A2, GAD1, MEF2C, PLXDC1, RBM23, GRM1, PLCXD2, KLHL8, PDE6B, SECISBP2L, TOGARAM1, PCSK2, MAK, RAB3IP, WDR20, LHFPL3, PGBD5, HIPK1, GRIK1, TERF2IP, VASH1, CEP112, TJP2, ZNF441, SVOP,
CACNA2D4, PPP1R16B, MAPK4, FGD4, KCNJ14, GABRA1, AMIGO1, ANO2, CPEB3, ARSG, DNAJC6, CAPN9, CC2D2A, CDC42EP4, PRPH2, CABP5, SORL1, SLC24A1, TTBK2, B3GAT1, CABP4, ZNF649, TADA2A, CNGB1, PDZPH1P,
DOP1A, GPM6B, GUCY2D, PDZD2, BRD10, ACSL6, ELOVL4, LGALSL, ATP1A3, NAP1L2, AMPH, FRMPD1, DSCAML1, CADM2, GPATCH11, FMN1, ZNF483, RAB39B, CYTH1, PDE6D, KRT222, DGKE, PLCD4, CRX, RPS6KA6,
ATP6V0A1, ATF7IP2, GPR137B, DOC2B, ASB8, HPCAL4, LRRC39, RYR1, KCND3, CHN2, DNAH2, ZNF302, SERF1B, BCLAF3, RP11-795F19.5, DLG4, SYT1, EPB41L2, PRKACB, IQGAP2, LRIT1, CAMK1D, ZNF616, ALPL, PDE6C,
ARNT, NAPB, SETDB2, GNAT1, AKNA, MOAP1, NSF, SAMD7, AIPL1, TMEM108, SAMD15, ZNF747, PHLPP2, RGS9, EPB41L5, TRPV1, PCDHAC2, SYNE3, TTYH1, PPM1H, ZNF253, OXR1, RNF150, CYB5D1, CIPC,
ZNF652, PLEKHB1, TSPAN3, SELENOK, RD3L, RSPH1, GUCA1A, RS1, LRIT2, MADD, TMEM138, CAMTA1, IFT22, WIF1, SYNPR, WBP2NL, KIFAP3, SLC12A5, FAM149A, KIF21A, DRC9, MAOA, LIN7A, GABRG3, LNP1,
PPM1K, USH2A, FBXO36, CDKL5, TMEM237, CHGB, SNAP91, RTN4RL1, PCDH15, WSCD2, KCNV2, AGAP1, SLC6A1, DDC, ISCA1, NETO1, SLC24A4, TMED8, LHFPL4, OSBP2, BBS9, KAT2B, GRK7, AP3B2, SNAP25

Transcription factor: ZNF844 (zinc finger protein 844)
